Chalcone
Homo sapiens, DSigDB

Evidence: PubChem bioassay activity

Targets (8):
- ABHD5 (abhydrolase domain containing 5, lysophosphatidic acid acyltransferase): IC50 4.194 uM; IC50 4.245 uM
- HNF4A (hepatocyte nuclear factor 4 alpha)
- IDH1 (isocitrate dehydrogenase (NADP(+)) 1): Potency 16.3601 uM
- PLIN1 (perilipin 1): IC50 4.194 uM
- PLIN5 (perilipin 5): IC50 4.245 uM
- POLI (DNA polymerase iota): Potency 22.3872 uM
- TDP1 (tyrosyl-DNA phosphodiesterase 1): Potency 14.581 uM
- VDR (vitamin D receptor): Potency 11.2202 uM; Potency 15.8489 uM; Potency 17.7828 uM; Potency 25.929 uM
